# B cell, Lung, Renal adenocarcinoma

Organism: Mus musculus
Source: CellMarker 2.0
Tissue: Lung
Condition: Renal adenocarcinoma

Marker genes (2):
- Cd79b (CD79B antigen): experiment (PMID 34133923)
- Cd79a (CD79A antigen (immunoglobulin-associated alpha)): experiment (PMID 34133923)

Cell Ontology: CL:0000236
Papers: Tumor vessel co-option probed by single-cell analysis. Cell reports 2021 (PMID 34133923)
